Transcription factor: XPA (XPA, DNA damage recognition and repair factor)
Species: Homo sapiens
Database: ChEA3 tissue library, skin
Content: genes co-expressed with the factor in samples of this tissue

Co-expressed genes (300):
TRBV5-8 AMH HBD FOXM1 SIGLEC22P SPEM1 NAP1L4P2 CTC-756D1.1 RBMY2QP CAMK2N2 BEX1 CBX3P4 CHKB-CPT1B RP11-551L14.7 LY6K OR2M4 PTGER4P2 CCDC116 FAM133A SPEM2 GS1-393G12.13 CHRM4 CTD-2318O12.1 CTB-60B18.6 ARHGEF17
RP11-361F19.1 PLCB4 CHTF18 FAM8A2P HGFAC ERBIN GNRH2 MS4A6E CTD-3088G3.4 MCIDAS NTF6B PHB1P4 SNAPC1 TROAP BRINP3 RTP3 CDH9 AC016717.1 SNAP29 GNG13 AC009238.8 RP11-551L14.8 BRICD5 AHCYP8 RP11-19N8.3
C1QL1 FOXG1 TRBV10-3 CXXC1 OVOL3 SBK2 RP11-96L14.7 TONSL FKBP4 RP11-692M12.5 ARSI RP11-51L5.2 NAA40 RP11-22C11.1 DND1 RP11-8J23.1 RAD9A RECQL4 CPT1B RPL23AP59 CAPN12 RP3-507I15.1 PPME1 AC255093.2 TXNRD2
RPL36AP39 TK1 DDTL CH17-140K24.5 EIF2S2P2 POLA2 AC226119.4 RPL36A-HNRNPH2 MSTN INPPL1 MTND6P4 RP13-685P2.7 ANKRD19P OR2W6P EIF2S2P5 ADIPOR2 RPL13AP3 NETO2 CROCCP4 OR2M1P SSRP1 EIF5B RP11-56M3.1 RP11-542C16.2 RPL12P10
RP11-357E16.1 CCDC86 RP11-324J13.1 B4GALNT1 SSX5 POLD3 C1QL4 RPSAP75 CTB-180A7.8 NSD2 MYBL1 PIPSL RP4-583P15.15 MXD3 EVI2A NKX6-1 RPSAP1 RPL10AP6 DLX4 CATSPERH RPS15AP1 RPL12P19 CFL1 MTND6P3 ATAD2
HNRNPA3P4 CMTM7 MRPL51 MTND6P22 EBLN1 COX6B1P5 RP11-506K19.1 GDNF FAM110A MATN2 DENND5B NCAPD2 AC016739.2 SAA3P CCDC107 RPL23AP95 BAIAP3 RPL5P22 KRT12 RP11-364L4.1 FANCA CAMK2A TNFRSF11A TMPRSS15 AP2M1
CDC45 KRT3 P2RY11 NCAPH CEACAM7 CT47A12 CCDC74BP1 GALT OR2A25 KIF18B BRD7 RP11-372E1.7 RP11-732A19.1 PLD4 CTD-2192J16.22 ATG10 RASD2 RP11-655G22.2 TEX21P CMTM1 RPL23AP17 MAMDC4 RPL36AP26 CTC-479C5.12 LMNB2
CTB-60B18.15 RPL12P12 PSMC3 RPL23AP38 RP11-336N8.4 CDKN2A TACC3 FSCN3 SMG9 SEPTIN14P4 RP4-570O12.2 PABPC3 SNRPD1 DDX11 NDUFC2 CTB-60B18.17 PLAC8 AP000281.1 CDK4 QRFPR RP11-885L14.1 RP11-407N8.4 OR2L13 P2RX6 EIF2S2P4
GTSE1 H2AC9P TGIF2LY AC079776.4 PDC PCBP2 ERC1 RP3-406C18.1 RP11-697E2.10 H1-0 ALDH1A2 WDR62 KRT76 RP11-10G12.1 RP1-142F18.2 DGCR6 ZHX1 P2RX5-TAX1BP3 RYR1 CTC-260F20.3 MAP3K7CL TIGD3 DEK ZNF12 RP11-644F5.12
MT-ND6 CGB5 LYPD8 ITGA7 DOK3 DDX12P MATCAP1 KRT223P RP11-691N7.6 USP13 LDLRAD2 EMSY FREY1 POLR3H RP11-147I3.1 RP11-803A13.1 PKMYT1 CDH24 RP11-622A1.1 RP11-730A19.7 WDR90 CEACAMP11 SNRNP200 NDUFA1 CHRNE
DPH3P2 RP11-529F4.1 MTATP6P2 MT-ND4 LYPD2 EBNA1BP2 TSPY20P SMIM2 AC104076.2 ATN1 RP11-1099M24.7 THAP12 CLK3P2 RP11-265B8.5 MT-ATP8 RP11-142C4.4 RP11-218D6.3 OFD1P10Y FEN1 ZNF3 PRR22 CDCA5 NTF6A FRG1BP TCF19
RP11-2G1.2 NEMF CDCA3 ANLN GFRA1 ABCF1 B3GNT4 RP11-481L19.2 HTR7P1 RP11-461G12.2 RP11-474D14.2 RP11-242D8.2 PSMD2 RP11-125F14.2 GALNT16 RPL10AP5 PA2G4 RP11-252P18.1 RPS19P1 NUMA1 SPATA25 ZNF367 NELFA RP11-466H18.1 RP1-300I2.2
